# artery

Organism: Homo sapiens
Source: Harmonizome dataset GeneRIF Biological Term Annotations
Set type: biological term
Association: gene-biological term associations from literature-supported statements describing functions of genes
Measurement: association by literature curation

Any of the tubular branching muscular- and elastic-walled vessels that carry blood from the heart through the body. (BRENDA Tissue and Enzyme Source Ontology, BTO_0000573)

Genes (704):
ALDH2, TRPV4, SFTPC, LAMP2, LRP1, TGFB1, GUCY1A1, UGT1A1, ADD3, CHRNA3, PTGER2, APOA4, PF4V1, MLXIPL, DHCR24, ENG, IL2, CCL7, P2RX4, F11, PRORP, ICAM1, TRPC1, MBL2, CDK2,
INHA, GGT2P, P2RY2, KIT, PPARG, LDLR, CACNA1G, GSTP1, ITGB3, PGF, SDC1, LDB2, SELP, IGFBP4, TERF2, BDNF, SERPINC1, RHOA, UTS2B, CCR2, PTPRC, VWF, NOX4, WRN, KCNA5,
ANXA2, NOTCH1, PON2, DPP4, F2RL1, ADIPOQ, TNNT1, GHRL, MIR624, RB1, ITGAM, UCP2, VKORC1, FGF23, PF4, TP53, ALOX15B, ARHGEF2, CDKN1B, ADAMTS4, ADRA2B, MMP2, TNNI3, MMP1, DKK1,
ADTRP, TRPC3, UCN, CD36, PTGIS, GH1, PTGER3, MIR499A, TCF7L2, ITGA2B, MYOCD, PROZ, APOA2, TNFSF12, ABCC6, FCGR2B, VEGFA, EGFR, F8, MIR15B, CAT, ELANE, NPPA, CALCA, EDNRB,
RPS6KB1, PXN, MTTP, PTX3, CYP2C8, F13A1, PTGS2, KLKB1, ALOX15, SMAD5, PTK2, MMP3, POSTN, FAS, GCLM, SLC2A3, GAS6, FADS2, CST3, FGFR4, ESYT3, MAOA, ATP2A2, CD86, PDGFRB,
PDE4D, NADSYN1, CCR5, KLF2, MMP9, CHRNB2, CXCL8, CCL21, CEBPA, TRPV2, LGALS2, SLC16A1, HSPG2, XRCC1, GPER1, IL21, ACKR5, TEK, MIR145, AGTR2, PRKCA, MIR17, KCNN4, S100A12, TIMP1,
NOS2, MAP1LC3A, NPR3, TGFBR1, TAGLN, FOXO1, CD40LG, ST6GALNAC5, CCL18, ARL6IP5, ABCA1, CX3CL1, FHL1, HMGCR, PRKCH, SCN2A, NEXN, PSMA6, KRT8, HTR1B, SCN1B, EFNB2, F2RL2, LSAMP, PTEN,
TNFSF11, ACP1, KCNMA1, BCAR1, GNAS, APOE, NPPC, IL1B, MMP13, ADD1, HIF1A, IL1RN, CD40, CNR1, APOM, CBS, CCL11, NEWENTRY, FGF21, ITGAX, THBS2, CTNNB1, TNFSF10, SLC6A4, SLC2A9,
NOS1AP, CHGB, IL33R, FCGR3A, LPA, S100B, FABP4, RAPGEF3, IL7, TAC1, FABP3, APOC3, ALB, PPARGC1A, ALPL, SRC, ABCB1, MASP2, ADIPQTL3, CYP11B2, HEY2, PLTP, CYP2C9, MAPK1, MIR181B1,
CTF1, REN, C5AR2, KCNMB1, NOTCH3, BMPR1A, APOB, CLU, SIRT1, NAMPT, MIF, TPH2, GJA1, CTNND1, HDLC3, SOCS3, SLC39A2, SLC2A4, ITPKC, MIR181A1, EPHX1, PTS, SERPINA12, MEF2A, ANGPT1,
FOS, APOH, BMP2, TMEM170A, GGT1, F3, VDR, STAR, NKX2-5, BDKRB2, BHMT, MT2A, IL6ST, FGG, CTSS, CYBA, COL5A2, ORAI1, CD14, CD1C, COL4A1, MMP14, NOD2, AIFM1, ADIPOR1,
ITLN1, PRKCI, ZBTB33, GRB2, NR1H3, KRT18, KCNJ14, NRG1, THPO, TNC, CYP1B1, CHI3L1, FGA, PROS1, BTNL2, ADORA2B, CXCR4, TNNT2, APLN, ARHGAP9, IL6, GC, PTGS1, ELOVL2, F2R,
IL5, MTR, CYP2J2, SERPINA3, ABCG1, PLG, USF1, ATM, TXN, COQ10A, SUMO4, IGFBP3, RNF213, CCL16, MAPK3, TCN2, TLR2, NR3C1, ECE1, PLAU, FADS1, IGF1, AQP4, NLRP1, IL17A,
COG6, NPR1, MIR3201, LCAT, AR, MIR206, C3, PAPPA, TOR1A, CENPB, UMOD, ADM, GNB3, SELL, CLEC7A, GJA4, HRG, STAT3, STAT6, KNG1, GDF15, LOX, ICOSLG, ADRB3, BCHE,
MTRR, PPBP, LTA, ADAM33, HLA-G, MMP12, PON1, CREG1, BSG, APC, CDKN2A, HYAL2, FOXP3, PCSK1, SOD3, PIM1, SOD1, BMPR2, KLK1, S100A9, GLUD1, SPHK1, ESR1, ITPR3, F7,
ST2, CCR7, SREBF2, P2RY12, FOXM1, NOX1, ADIPOR2, IGFBP2, B2M, HMOX1, CYP1A1, GSK3B, GDF2, ID3, HBEGF, SPP1, SMAD9, MIR208A, PDHA1, PPARA, LPAL2, ABHD16A, LRP6, CACNA1H, SERPINA1,
KCNN2, YY1, P2RY1, APOA1, PPBPP1, CNSN, RAC1, FGF19, RICTOR, CD80, ESAM, PRKCE, SLC4A7, BMP7, TNFSF13, TLL1, GCH1, HFE, HNF1A, PRF1, GSTM1, IL32, IL3RA, KIF6, IL18,
ARG1, CRH, HSP90AA1, PCSK9, E2F1, RAMP2, FLT1, TNF, IL33, EGR1, IRS2, SLC22A3, HLA-DQB1, CETP, CASP8, GZMB, RELA, TLR4, SHBG, MTOR, NCF1C, KALRN, NFE2L2, ADH1B, LCN2,
BGLAP, LEPQTL1, IL16, MPO, VIM, ABO, GHR, IL12A, RARRES2, IL10, ENO2, SHC1, GATA4, ABCG2, CYP24A1, HDLCQ2, NFKB1, ALOX5AP, SLC9A1, NCF1, CASR, PLA2G2A, CLCN3, CXCL11, UCP3,
TLR3, TREM1, EPHB4, ANXA1, CEBPB, DDAH1, HBA1, S1PR1, SH3GL2, APLNR, COL18A1, ACTA2, NOS3, HSPB1, AGT, TGFBI, IL6R, MTHFR, NR3C2, F10, CFH, SOD2, GSTA1, SERPIND1, CHGA,
LIPC, CFAP91, MGP, HGF, TFPI, NFAT5, KDR, CCL5, TES, CACNA1A, ACAT1, SREBF1, BAG6, PECAM1, MIR196A2, GDF5, VTN, CACNA1C, ANO1, LOXL1, NR1H2, HSPD1, APOA5, TLR9, APOC1,
CASP9, PHACTR1, CX3CR1, PCNA, FPR2, ROCK1, RGS2, AHSG, LRP8, PDGFB, CASQ2, PPARD, SAMHD1, IFNE, F2, UBC, BNIP3, AMPD1, SMAD1, VEGFD, LTF, CRP, BRAP, PSMD9, CASP3,
UTS2R, DHCR7, ARMS2, GSTT1, SELE, ESR2, ID1, COL11A2, CLEC4C, PLA2G15, SMAD3, MIR424, IFNG, RETN, CALCRL, VCAM1, FASLG, TREML4, SERPINE1, GRK5, LEP, CYP2C19, MRTFA, BCL2L1, CYBB,
BMP4, F9, CYP4A11, HLA-DRB1, SERPINF1, DLL4, EGR3, NPPB, PROCR, NLRP3, TNFRSF1A, GPX1, SAA1, AMFR, NPY, AGTR1, AGER, HP, CTSL, NQO1, PTGER4, MIR143, ACE, HMGB1, KL,
MAPK14, TNFRSF11B, IL4, PAFAH2, PARL, FGF2, AQP7, CCL2, HSD11B1, MIR31, CCND1, SRGN, BMPR1B, EDNRA, HTR2A, TNFSF15, CD93, GPD1L, LMNA, CDKN2B-AS1, MIR340, SCARB1, CPB2, GLP1R, PON3,
HSPA2, EPO, NPR2, PTGDS, GATA2, CDKN2B, ACVRL1, RBP4, PROC, ADA, ANGPT2, THBD, LPL, CXCL12, MFGE8, PLA2G6, PFKP, XRCC3, ABCG8, TGFBR2, CYP17A1, NCF2, ILK, CXCL1, HMGA1,
TRPV1, SMAD2, EPHX2, JAG1, SCAP, LGALS3, IRS1, MSRA, CFDP1, COL3A1, TRPV3, FN1, PRRC2A, TLR1, TNNI1, ARG2, MIR503, C5, SPRED1, TLR8, LIPG, CTSK, IGES, PEPD, LTBP1,
ENHO, F5, AQP5, KCNK3, ADAM17, EGFL7, FGB, FABP7, TRPM4, EDN1, IL34, CCR3, HSPA1B, PLA2G7, KCNQ1, VASP, THBS1, ALOX5, INHBB, OGG1, IFNB1, NOS1, FCGR2A, AIF1, INSIG2,
RAMP1, RTN4, CCL19, OLR1
